# AMshL(WBbt:0003935)

Organism: Caenorhabditis elegans
Source: WormEnrichr library Anatomic Associations WormBase 2018
Set type: genes associated with an anatomical structure

Genes (23):
- toh-1 (Zinc metalloproteinase nas-26)
- rig-3 (Neuronal immunoglobulin domain-containing protein rig-3)
- dab-1 (PID domain-containing protein)
- acd-1 (DEgenerin Like)
- spig-11 (DUF19 domain-containing protein)
- inx-13 (Innexin)
- nas-11 (Zinc metalloproteinase nas-11)
- pst-1 (Adenosine 3'-phospho 5'-phosphosulfate transporter 1)
- ced-7 (ABC transporter ced-7;ABC transporter domain-containing protein)
- unc-71 (Disintegrin and metalloproteinase domain-containing protein unc-71)
- hlh-29 (BHLH domain-containing protein)
- dpy-31 (Zinc metalloproteinase dpy-31)
- ztf-16 (Zinc finger protein ztf-16)
- daf-6 (SSD domain-containing protein)
- pps-1 (Sulfate adenylyltransferase)
- ant-1.4 (ADP/ATP translocase)
- clh-1 (CBS domain-containing protein)
- nas-31 (Zinc metalloproteinase nas-31)
- unc-73 (CRAL-TRIO domain-containing protein;DH domain-containing protein;Rho guanine nucleotide exchange factor 26;Triple functional domain protein)
- nsy-7 (Transcription factor nsy-7)
- inx-12 (Innexin-12)
- grl-28 (Ground-like domain-containing protein)
- inx-5 (Innexin-5)
